Organism: Sus scrofa
Source: Gene Ontology annotations
Aspect: molecular function
Evidence codes: IBA biological aspect of ancestor; IEA electronic annotation

Genes annotated directly (3):
- GPR171: enables, IBA
- GPR34: enables, IBA
- PTAFR (platelet activating factor receptor): enables, IBA

Genes annotated directly: enables, IEA; IBA (4):
P2RY12 GPR87 P2RY14 P2RY13

Genes annotated directly: enables, IEA (4):
P2RY4, P2RY6, P2RY2, P2RY1

Further genes annotated to more specific terms (1):
P2RY11

GO term: G protein-coupled purinergic nucleotide receptor activity
Combining with a purine nucleotide and transmitting the signal across the membrane by activating an associated G-protein; promotes the exchange of GDP for GTP on the alpha subunit of a heterotrimeric G-protein complex.
Identifier: GO:0045028
Synonyms: G protein coupled purinergic nucleotide receptor activity; G-protein coupled purinergic nucleotide receptor activity; purinergic nucleotide receptor activity, G protein coupled; purinergic nucleotide receptor activity, G-protein coupled
Parent terms: is a purinergic nucleotide receptor activity; is a G protein-coupled receptor activity
Child terms with annotated genes: G protein-coupled ADP receptor activity (2); G protein-coupled ATP receptor activity (2)
